Ehlers-Danlos syndrome
Homo sapiens, Alliance of Genome Resources disease annotations

A collagen disease that is characterized by extremely flexible joints, elastic skin, and excessive bruising caused by a heritable defect in collagen synthesis, which leads to marked healing difficulties. EDS has five cardinal signs, which may be present to some degree in all of the subtypes. These five cardinal signs are skin fragility, blood vessel fragility, skin hyperelasticity, joint hypermobility, and characteristic subcutaneous nodules.

Identifier: DOID:13359
Synonyms: cutis elastica; cutis hyperelastica; Ehlers Danlos Disease; elastic skin
Parent terms: is a syndrome; is a vascular hemostatic disease; is a collagen disease; is a Skin Abnormalities; is a Genetic Skin Diseases
Child terms with annotated genes: Ehlers-Danlos syndrome spondylodysplastic type 2 (1); Ehlers-Danlos syndrome classic type 2 (1); Ehlers-Danlos syndrome cardiac valvular type (1); Ehlers-Danlos syndrome classic-like 1 (1); Ehlers-Danlos syndrome classic-like 2 (1); Ehlers-Danlos syndrome kyphoscoliotic type 1 (1); Ehlers-Danlos syndrome kyphoscoliotic type 2 (1); Ehlers-Danlos syndrome musculocontractural type 1 (1); Ehlers-Danlos syndrome musculocontractural type 2 (1); Ehlers-Danlos syndrome spondylodysplastic type 1 (1); Ehlers-Danlos syndrome spondylodysplastic type 3 (1); Ehlers-Danlos syndrome periodontal type 1 (1); Ehlers-Danlos syndrome periodontal type 2 (1); occipital horn syndrome (2); X-linked cardiac valvular dysplasia (1); Ehlers-Danlos syndrome classic type 1 (3); Ehlers-Danlos syndrome hypermobility type (1); Ehlers-Danlos Syndrome Type 4 (1); Ehlers-Danlos Syndrome Type 7 (3); Brittle Cornea Syndrome (2)
Evidence codes: IAGP association of genotype and phenotype; IDA direct assay; IEA electronic annotation; IEP expression pattern

Associated genes (15):
- B4GALT7 (beta-1,4-galactosyltransferase 7): implicated, IAGP PMID:10473568 | implicated via orthology, IEA based on b4galt7 (Dre), sqv-3 (Cel)
- B3GALT6 (beta-1,3-galactosyltransferase 6): implicated via orthology, IEA based on b3galt6 (Dre)
- PLOD1 (procollagen-lysine,2-oxoglutarate 5-dioxygenase 1): implicated via orthology, IEA based on Plod1 (Mmu)
- COL1A1 (collagen type I alpha 1 chain): implicated via orthology, IEA based on Col1a1 (Mmu)
- TGFB1 (transforming growth factor beta 1): marker, IEP PMID:24399159
- THBS2 (thrombospondin 2): implicated, IAGP
- COL1A2 (collagen type I alpha 2 chain): implicated, IAGP PMID:15077201 | implicated via orthology, IEA based on col1a2 (Dre)
- DCN (decorin): implicated via orthology, IEA based on Dcn (Mmu)
- LOX (lysyl oxidase): implicated, IDA PMID:8638917
- SLC39A13 (solute carrier family 39 member 13): implicated, IAGP PMID:18985159
- COL5A2 (collagen type V alpha 2 chain): implicated, IAGP PMID:9425231
- COL5A1 (collagen type V alpha 1 chain): implicated, IAGP PMID:8752669; IAGP PMID:11278977; IAGP PMID:10777716; 1 more
- COL3A1 (collagen type III alpha 1 chain): implicated, IAGP PMID:16012458; IAGP PMID:10706896; IAGP PMID:1370809
- TNXB (tenascin XB): implicated, IAGP PMID:11642233
- ADAMTS2 (ADAM metallopeptidase with thrombospondin type 1 motif 2): implicated, IAGP PMID:10417273

Further genes annotated to more specific terms (12):
AEBP1, ATP7A, ATP7B, C1R, C1S, CHST14, DSE, FKBP14, FLNA, LUM, PRDM5, ZNF469
